Organism: Mus musculus
Source: MSigDB 2026.2.Mm, BioCarta pathways

Members (14):
Pik3r1, Akt1, Ptk2b, Pik3cg, Ywhah, Pik3ca, Chrng, Rapsn, Musk, Fasl, Foxo3, Chrnb1, Tert, Bad

Gene list: BIOCARTA_ACH_PATHWAY
Role of nicotinic acetylcholine receptors in the regulation of apoptosis. Nicotinic acetylcholine receptors are essential for neuromuscular signaling and are also expressed in non-neuronal tissues, where their function is less clear. Although nicotinic acetylcholine receptors are primarily known for their action as ligand-gated ion channels transducing action potentials across synapses, they may have other actions. Nicotinic acetylcholine receptors in neurons alter apoptotic signaling, protecting against cell death in some settings, and this action may in some cases be directed through alternative signaling pathways. In neurons the alpha-7 nicotinic receptor activates PI3 kinase through a src-family kinase, activating the anti-apoptotic kinase AKT. One pathway involved in AKT signaling involves phosphorylation of the forkhead transcription factor FKHRL1, causing its retention in the cytoplasm associated with 14-3-3, and blocking expression of the apoptotic fas protein. The PI3 kinase/AKT pathway protects a broad range of neurons against apoptotic cell death and may block apoptosis triggered by beta-amyloid fragments that contributes to the progression of Alzheimers disease. If so, nicotinic agents may prove useful in the treatment of this and other neurodegenerative conditions. There are several proteins that modulate the response of nicotinic acetylcholine receptors, include synapse formation. Prior to synapse formation, nicotinic receptors are randomly dispersed in the post-synaptic membrane. A neuronal protein, agrin, binds to the Musk receptor in the muscle membrane, stimulating clustering of nicotinic receptors and synapse formation. Rapsyn is present at high levels at synapses with nicotinic receptors, bringing them together at high densities and anchoring clustered receptors to the cytoskeleton. Members of the Src family of tyrosine kinases also play a role in clustering caused by Rapsyn, phosphorylating the nicotinic receptors, rapsyn, and other targets. Nicotinic receptors expressed in non-neuronal tissues may also be involved in the response to smoking. In lung epithelial cells, nicotine from cigarette smoke blocks apoptosis by activating the anti-apoptotic kinase AKT, contributing perhaps to carcinogenesis and resistance to chemotherapy. Activation of nicotinic acetylcholine receptors in dermal fibroblasts may contribute to the altered wound healing and skin elasticity related to smoking. Activation of keratinocyte nicotinic receptors may also alter the properties of skin.
